Organism: Xenopus laevis
Source: Gene Ontology annotations
Aspect: cellular component
Evidence codes: IEA electronic annotation; ISS sequence or structural similarity

Genes annotated directly (1):
- kcna2.L: part of, IEA; ISS

Genes annotated directly: part of, IEA (36):
kcna7.S, kcnq1.L, kcnq2.L, kcnd3.S, kcnd3.L, kcna3.S, kcng3.L, kcns1.L, kcng4.S, kcng2.S, kcna4.S, kcng2.L, kcng3.S, kcna10.L, kcnc2.S, kcng4.L, kcna6.L, kcnd1.S, kcnb2.S, kcna7.L, kcnf1.L, kcna3.L, kcns3.S, kcna6.S, kcnv1.L,
kcna5.L, kcna1.S, kcna10.S, kcna2.S, kcnc3.L, kcnb1.S, kcnc1.S, kcnq1.S, kcnf1.S, kcnv2.L, kcna1.L

GO term: voltage-gated potassium channel complex
A protein complex that forms a transmembrane channel through which potassium ions may cross a cell membrane in response to changes in membrane potential.
Identifier: GO:0008076
Synonyms: voltage gated potassium channel complex; voltage-dependent potassium channel complex; voltage-sensitive potassium channel complex
Parent terms: is a potassium channel complex; is a plasma membrane protein complex
